Organism: Mus musculus
Source: Gene Ontology annotations
Aspect: molecular function
Evidence codes: IBA biological aspect of ancestor; IDA direct assay; IEA electronic annotation; IPI physical interaction; ISO sequence orthology; ISS sequence or structural similarity

Genes annotated directly (28):
- Acp4 (acid phosphatase 4): enables, ISS; IBA; IEA; ISO
- Alkal1 (ALK and LTK ligand 1): enables, IEA; IBA; ISO
- Alkal2 (ALK and LTK ligand 2): enables, IEA; IBA; ISO
- Artn (artemin): enables, IEA
- Cadm4 (cell adhesion molecule 4): enables, IPI with UniProtKB:P21860 PMID:23611113
- Dazap2 (DAZ associated protein 2): enables, IPI with UniProtKB:Q9Z138 PMID:18762249
- Dnaja3 (DnaJ heat shock protein family (Hsp40) member A3): enables, IPI with Musk PMID:19038220
- Eif3a (eukaryotic translation initiation factor 3, subunit A): enables, ISO; IEA
- Fiz1 (Flt3 interacting zinc finger protein 1): enables, IPI with Flt3 PMID:10409713
- Flt3l: enables, IPI with Flt3 (has input Flt3) PMID:7505204; IDA PMID:7531700; IPI with Flt3 (has input Flt3) PMID:8896402; IBA
- Fnta (farnesyltransferase, CAAX box, alpha): enables, IPI with Musk PMID:14622576
- Gfral (GDNF family receptor alpha like): enables, IPI with Ret PMID:28846099; IEA; ISO
- Lrp4 (low density lipoprotein receptor-related protein 4): enables, IPI with Musk PMID:18848351; IPI with Musk PMID:21969364; ISO; IEA
- Map3k7 (mitogen-activated protein kinase kinase kinase 7): enables, IPI with UniProtKB:Q9Z138 PMID:18762249; IEA; ISO
- Mst1 (macrophage stimulating 1 (hepatocyte growth factor-like)): enables, IEA; ISS; IBA; ISO
- Myoc (myocilin): enables, IPI with Erbb2 PMID:23897819; IPI with Erbb3 PMID:23897819
- Nrg1 (neuregulin 1): enables, ISO PMID:7902537
- Nrtn (neurturin): enables, IEA
- Plcg1 (phospholipase C, gamma 1): enables, IPI with Ntrk2 PMID:12367511
- Pspn (persephin): enables, IEA
- Ptpn11 (protein tyrosine phosphatase, non-receptor type 11): enables, IPI with UniProtKB:P08922 PMID:16885344; IBA; ISO
- Rack1: enables, ISS; IEA; ISO
- Shc1 (src homology 2 domain-containing transforming protein C1): enables, IPI with Ntrk2 PMID:12367511; IBA; ISO
- Shc4 (SHC (Src homology 2 domain containing) family, member 4): enables, IPI with Musk (has input Musk) PMID:17452444; IBA
- Stap1 (signal transducing adaptor family member 1): enables, IPI with Csf1r PMID:19100238
- Tiam1 (T cell lymphoma invasion and metastasis 1): enables, IPI with Ntrk2 PMID:16801538; ISO
- Tob1 (transducer of ErbB-2.1): enables, ISS; IEA; ISO
- Zpr1 (ZPR1 zinc finger): enables, IPI with UniProtKB:P00533 PMID:9852145

Genes annotated directly: enables, IEA; ISO (18):
- Gas6 (growth arrest specific 6)
- Pitpnm3 (PITPNM family member 3)
- Itgax (integrin alpha X)
- Pcna (proliferating cell nuclear antigen)
- Gdnf (glial cell line derived neurotrophic factor)
- Rnf41 (ring finger protein 41)
- Pik3r2 (phosphoinositide-3-kinase regulatory subunit 2)
- Grb14 (growth factor receptor bound protein 14)
- Trp53 (transformation related protein 53)
- Ptpn14 (protein tyrosine phosphatase, non-receptor type 14)
- Erbb2
- Socs5 (suppressor of cytokine signaling 5)
- Arhgef16 (Rho guanine nucleotide exchange factor 16)
- Dgkq (diacylglycerol kinase, theta)
- Pitpnm1 (phosphatidylinositol transfer protein, membrane-associated 1)
- Ptpn1 (protein tyrosine phosphatase, non-receptor type 1)
- Elmo2 (engulfment and cell motility 2)
- Hyal2 (hyaluronoglucosaminidase 2)

Genes annotated directly: enables, ISO (13):
Anxa5 Cd2 Dock4 Dusp3 Nr3c1 Ntrk2 Pik3r1 Pitpnm2 Ptpn2 Ptprf Rasa1 Rasgrf1 Ywhag

Genes annotated directly: enables, IBA (8):
Cblc, Shc3, Shc2, Nck2, Crk, Cbl, Cblb, Crkl

Genes annotated directly: enables, IBA; IEA; ISO (5):
Angpt1, Angpt2, Angpt4, Cpne3, Nck1

Further genes annotated to more specific terms (13):
- Sh2b1 (SH2B adaptor protein 1)
- Sh2d3c (SH2 domain containing 3C)
- Dok2 (docking protein 2)
- Sh2b3 (SH2B adaptor protein 3)
- Frs2 (fibroblast growth factor receptor substrate 2)
- Gab2 (growth factor receptor bound protein 2-associated protein 2)
- Grb2 (growth factor receptor bound protein 2)
- Irs1 (insulin receptor substrate 1)
- Irs4 (insulin receptor substrate 4)
- Sh2b2 (SH2B adaptor protein 2)
- Irs2 (insulin receptor substrate 2)
- Tradd (TNFRSF1A-associated via death domain)
- Frs3 (fibroblast growth factor receptor substrate 3)

GO term: receptor tyrosine kinase binding
Binding to a receptor that possesses protein tyrosine kinase activity.
Identifier: GO:0030971
Parent terms: is a signaling receptor binding; is a protein tyrosine kinase binding
Child terms with annotated genes: transmembrane receptor protein tyrosine kinase adaptor activity (15)
